Organism: Rattus norvegicus
Source: Gene Ontology annotations
Aspect: biological process
Evidence codes: IBA biological aspect of ancestor; IEA electronic annotation; ISO sequence orthology; ISS sequence or structural similarity

Genes annotated directly (11):
- Cacna1g (calcium voltage-gated channel subunit alpha1 G): acts upstream of or within, ISO
- Fhl1 (four and a half LIM domains 1): involved in, ISO
- Gja1 (gap junction protein, alpha 1): acts upstream of or within, ISO
- Gja5 (gap junction protein, alpha 5): acts upstream of or within, ISO | involved in, IEA; ISO
- Mir26a1 (microRNA 26a-1): acts upstream of, ISO
- Scn10a (sodium voltage-gated channel alpha subunit 10): acts upstream of or within, ISO | involved in, IBA; IEA; ISO
- Scn1b (sodium voltage-gated channel beta subunit 1): involved in, ISO
- Scn2b (sodium voltage-gated channel beta subunit 2): involved in, IEA; ISO
- Scn3b (sodium voltage-gated channel beta subunit 3): involved in, IEA; ISO
- Scn5a (sodium voltage-gated channel alpha subunit 5): involved in, ISS; IBA; ISO
- Tbx5 (T-box transcription factor 5): acts upstream of positive effect, ISO

GO term: regulation of atrial cardiac muscle cell membrane depolarization
Any process that modulates the establishment or extent of a membrane potential in the depolarizing direction away from the resting potential in an atrial cardiomyocyte.
Identifier: GO:0060371
Synonyms: regulation of atrial cardiac muscle cell depolarization; regulation of atrial cardiomyocyte membrane depolarization
Parent terms: is a regulation of membrane depolarization
